Organism: Homo sapiens
Source: Rat Genome Database disease ontology annotations
Evidence codes: EXP inferred from experiment; IAGP association of genotype and phenotype; IEP expression pattern; ISO sequence orthology

Genes annotated directly (21):
- ALDH16A1 (aldehyde dehydrogenase 16 family member A1): EXP from CTD PMID:21983786
- XDH (xanthine dehydrogenase): EXP from CTD PMID:29071757
- ADRB3 (adrenoceptor beta 3): IAGP PMID:21285172
- SLC34A3 (solute carrier family 34 member 3): IAGP from ClinVar; IAGP from ClinVar PMID:16358214
- PKD1 (polycystin 1, transient receptor potential channel interacting): IAGP from ClinVar PMID:17574468
- HP (haptoglobin): IAGP PMID:7281841
- IL1RN (interleukin 1 receptor antagonist): EXP from CTD PMID:18403674
- UMOD (uromodulin): IAGP from ClinVar; IAGP from ClinVar PMID:25741868
- ALPK1 (alpha kinase 1): EXP from CTD PMID:27542954
- A1CF (APOBEC1 complementation factor): IAGP PMID:28252667; IAGP PMID:28679452
- CARD8 (caspase recruitment domain family member 8): EXP from CTD PMID:26462562
- SLC17A3 (solute carrier family 17 member 3): IAGP from ClinVar; IAGP from OMIM
- IL1B (interleukin 1 beta): EXP from CTD PMID:26462562
- LPA (lipoprotein(a)): IEP PMID:7702412
- CD14 (CD14 molecule): EXP from CTD PMID:26462562
- TGFB1 (transforming growth factor beta 1): EXP from CTD PMID:36850003
- SLC2A9 (solute carrier family 2 member 9): EXP from CTD PMID:18327256
- ABCG2 (ATP binding cassette subfamily G member 2 (JR blood group)): EXP from CTD PMID:21821808; IAGP from ClinVar; IAGP from OMIM | susceptibility, IAGP PMID:19506252
- PRPS1 (phosphoribosyl pyrophosphate synthetase 1): IAGP PMID:8253776
- TRPA1 (transient receptor potential cation channel subfamily A member 1): treatment, ISO PMID:24780252
- IL33 (interleukin 33): IEP PMID:30863362

Further genes annotated to more specific terms (5):
HPRT1 MMP2 MMP3 MMP9 POMC

Disease: gout
An arthritis that has material basis in uric acid crystal deposits located in joint.
Identifier: DOID:13189
Synonyms: articular gout; Gouts
Parent terms: is a purine-pyrimidine metabolic disorder; is a arthritis; is a Crystal Arthropathies
Child terms with annotated genes: autosomal dominant tubulointerstitial kidney disease 1 (1); HRPT-related hyperuricemia (2); Gouty Arthritis (4)
